Organism: Homo sapiens
Source: Harmonizome dataset COMPARTMENTS Curated Protein Localization Evidence Scores
Set type: cellular component
Association: protein-cellular component associations by integrating evidence from manual literature curation
Measurement: association by literature curation

Genes (157):
BNIP3, MSTO1, USP30, MUL1, SLC24A1, FUNDC1, AIFM2, TOMM34, SIGMAR1, MYOC, RSAD2, DHCR7, RHOT2, RHOT1, FIS1, MIEF2, MIEF1, RPS6KB1, VAT1, MAVS, RAB11FIP5, CYB5R3, DNM1L, MFF, PI4KB,
MARCHF5, HADHB, CISD2, VAMP1, ATF2, LTC4S, BAD, ANKH, DMPK, TOMM20, GK, PSEN1, TOMM5, PINK1, CHKB, BCL2, EMD, MCL1, ABCB6, OPA1, MAOA, RNF185, DDX3X, PLD6, SPATA18,
LRPPRC, VDAC3, HK1, MAOB, SPART, RMDN3, HK2, CRIPTO, BCL2L1, GDAP1, GUCY2D, ACACB, MGARP, GPAT2, VDAC1, CYP27B1, GUCY2F, SAMM50, TOMM70, RAE1, BBC3, CASP8, CPT1A, ACSL1, GPAM,
TOMM22, BMF, MOAP1, RAF1, STING1, NLRX1, PMAIP1, GHRHR, TSPO, VDAC2, TOMM40, SYNE4, LRRK2, COASY, CYB5A, KMO, BNIP3L, MFN2, PPP2R2B, TOMM7, BID, AGPAT5, MTX2, IFI27, BCL2L11,
CYB5B, GK2, ITPR3, ACSL5, BAX, ACSL4, RETSAT, GK3, AKAP1, ACSL6, BAK1, ACSL3, CISD1, BCL2A1, LETMD1, MGST1, SNN, MTOR, MTARC1, BCL2L2, SH3GLB1, ST20, PGR, BCL2L10, MYO19,
SPATA19, BOK, MTARC2, TOMM40L, MFN1, CPT1C, BRI3BP, SLC44A1, PGAM5, MTX3, GIMAP5, MLXIP, MTX1, ITGA2, SYNJ2BP, CNP, TOMM20L, SOX10, ARMCX3, DAG1, WASF1, EPHA4, TOMM6, SGMS2, SNCA,
ASS1, SYNE3, SLC11A1, SARM1, NUCB2, P2RX1, GJA1

Gene set: outer membrane
The external membrane of Gram-negative bacteria or certain organelles such as mitochondria and chloroplasts; freely permeable to most ions and metabolites. (Gene Ontology, GO_0019867)
